Kinase: RIPK1 (receptor interacting serine/threonine kinase 1)
Organism: Homo sapiens
Source: KEA3, PhosD.All library
Content: substrates predicted by PhosD

Predicted substrates (39):
- RIPK3 (receptor interacting serine/threonine kinase 3)
- TNFRSF25 (TNF receptor superfamily member 25)
- CRADD (CARD and death domain containing adaptor protein)
- MAP3K7 (mitogen-activated protein kinase kinase kinase 7)
- BIRC3 (baculoviral IAP repeat containing 3)
- TNFRSF10B (TNF receptor superfamily member 10b)
- GSK3B (glycogen synthase kinase 3 beta)
- MAP3K8 (mitogen-activated protein kinase kinase kinase 8)
- FADD (Fas associated via death domain)
- LRRK2 (leucine rich repeat kinase 2)
- EGFR (epidermal growth factor receptor)
- CASP8 (caspase 8)
- PIDD1 (p53-induced death domain protein 1)
- TRADD (TNFRSF1A associated via death domain)
- DAB1 (DAB adaptor protein 1)
- CFLAR (CASP8 and FADD like apoptosis regulator)
- NFKB1 (nuclear factor kappa B subunit 1)
- ZBP1 (Z-DNA binding protein 1)
- ITCH (itchy E3 ubiquitin protein ligase)
- CDC42BPB (CDC42 binding protein kinase beta)
- IKBKB (inhibitor of nuclear factor kappa B kinase subunit beta)
- PIK3R1 (phosphoinositide-3-kinase regulatory subunit 1)
- DAB2IP (DAB2 interacting protein)
- MAP3K3 (mitogen-activated protein kinase kinase kinase 3)
- TNFRSF10A (TNF receptor superfamily member 10a)
- RIPK2 (receptor interacting serine/threonine kinase 2)
- AKT1 (AKT serine/threonine kinase 1)
- NUMBL (NUMB like endocytic adaptor protein)
- TNFRSF1A (TNF receptor superfamily member 1A)
- DAB2 (DAB adaptor protein 2)
- CSNK1A1 (casein kinase 1 alpha 1)
- RIPK1 (receptor interacting serine/threonine kinase 1)
- MAP3K14 (mitogen-activated protein kinase kinase kinase 14)
- FAS (Fas cell surface death receptor)
- MAP3K5 (mitogen-activated protein kinase kinase kinase 5)
- TICAM1 (TIR domain containing adaptor molecule 1)
- CASP10 (caspase 10)
- BIRC2 (baculoviral IAP repeat containing 2)
- NOD2 (nucleotide binding oligomerization domain containing 2)
